Disease: Pulverulent cataract
Species: Homo sapiens
Database: Orphanet rare diseases and associated genes
Identifier: ORPHA:98984
Parent terms: is a Early-onset partial cataract

Associated genes (9):
- BFSP2 (beaded filament structural protein 2): disease-causing germline mutation(s), PMID:24654948
- CRYBB1 (crystallin beta B1): disease-causing germline mutation(s), PMID:22267527 PMID:19461930 PMID:12360425
- CRYBB2 (crystallin beta B2): disease-causing germline mutation(s), PMID:10634616
- CRYGC (crystallin gamma C): disease-causing germline mutation(s), PMID:10914683 PMID:23954869
- CRYGD (crystallin gamma D): disease-causing germline mutation(s), PMID:21866214
- GJA3 (gap junction protein alpha 3): disease-causing germline mutation(s), PMID:22876138
- GJA8 (gap junction protein alpha 8): disease-causing germline mutation(s) (loss of function), PMID:18006672
- MAF (MAF bZIP transcription factor): disease-causing germline mutation(s), PMID:11772997 PMID:12642301
- VIM (vimentin): disease-causing germline mutation(s), PMID:19126778
